# DNA binding domain binding

Organism: Macaca mulatta
Source: Gene Ontology annotations
Aspect: molecular function
Evidence codes: IEA electronic annotation

Binding to a protein's DNA binding domain (DBD).

Genes annotated directly (2):
- PROX1 (prospero homeobox 1): enables, IEA
- RXRA (retinoid X receptor alpha): enables, IEA

Identifier: GO:0050692
Synonyms: DBD binding
Parent terms: is a protein domain specific binding
